Organism: Mus musculus
Source: miEAA, NPInter mature

microRNAs (2):
mmu-miR-194-5p, mmu-miR-217-5p

microRNA set: Helz
